Gene list: MP_ABNORMAL_COCHLEAR_OHC_EFFERENT_INNERVATION_PATTERN
Species: Mus musculus
Database: MSigDB 2026.2.Mm, Mammalian Phenotype Ontology
Description: any changes in the morphology or number of efferent terminals, occurring as clusters, in the cochlear OHC region; normally, medial olivocochlear neurons, which are primarily found in rostral and ventral periolivary regions, project mainly to the contralateral cochlea, and terminate directly on OHCs
Exact source: MP:0004632

Members (10):
- Chrna10 (cholinergic receptor, nicotinic, alpha polypeptide 10)
- Chrna9 (cholinergic receptor, nicotinic, alpha polypeptide 9)
- Fgfr3 (fibroblast growth factor receptor 3)
- Gabra5 (gamma-aminobutyric acid type A receptor subunit alpha 5)
- Gabrb2 (gamma-aminobutyric acid type A receptor subunit beta 2)
- Gabrb3 (GABRB3, gamma-aminobutyric acid type A receptor subunit beta 3)
- Gfi1 (growth factor independent 1 transcription repressor)
- Myo7a (myosin VIIA)
- Psap (prosaposin)
- Slitrk6 (SLIT and NTRK-like family, member 6)
